# NONHSAG042357

Organism: Homo sapiens
Source: miEAA, NPInter mature

microRNAs (9):
hsa-miR-6893-3p, hsa-miR-331-3p, hsa-miR-199a-5p, hsa-miR-193b-3p, hsa-miR-758-3p, hsa-miR-370-3p, hsa-miR-199b-5p, hsa-miR-615-3p, hsa-miR-152-3p
